PIGX (Homo sapiens): relations recorded in curated interaction databases

PIGX interacts with CHRM3 (IntAct/BioGRID) [PMID 28514442, 33961781]; FBXW11 (BioGRID) [PMID 25515538]; PIGM (HPRD) [PMID 15635094]; TGOLN2 (BioGRID) [PMID 35696571].
PIGX is in a complex with PIGM (IntAct) [PMID 14681455, 29484956, 32156170].